# Ciliary Dyskinesia, Primary, 1, With Or Without Situs Inversus

Organism: Homo sapiens
Source: DisGeNET, curated associations
Class: Disease or Syndrome

Associated genes (35):
- DNAI1 (dynein axonemal intermediate chain 1): score 0.90; CTD, GENOMICS_ENGLAND, UNIPROT; 4 papers
- DRC1 (dynein regulatory complex subunit 1): score 0.70; CTD, GENOMICS_ENGLAND, ORPHANET; 1 papers
- DNAAF3 (dynein axonemal assembly factor 3): score 0.60; CTD, ORPHANET; 1 papers
- DNAAF4 (dynein axonemal assembly factor 4): score 0.50; CTD, ORPHANET; 1 papers
- SPAG1 (sperm associated antigen 1): score 0.40; ORPHANET; 1 papers
- CCNO (cyclin O): score 0.40; ORPHANET; 2 papers
- DNAAF11 (dynein axonemal assembly factor 11): score 0.40; ORPHANET; 1 papers
- DNAH1 (dynein axonemal heavy chain 1): score 0.40; ORPHANET; 1 papers
- ZMYND10 (zinc finger MYND-type containing 10): score 0.40; ORPHANET; 2 papers
- HYDIN (HYDIN axonemal central pair apparatus protein): score 0.40; ORPHANET; 1 papers
- CCDC40 (coiled-coil domain 40 molecular ruler complex subunit): score 0.40; CTD; 1 papers
- ODAD2 (outer dynein arm docking complex subunit 2): score 0.40; ORPHANET; 1 papers
- CFAP298 (cilia and flagella associated protein 298): score 0.40; ORPHANET; 1 papers
- RSPH3 (radial spoke head 3): score 0.40; ORPHANET; 1 papers
- DRC2 (dynein regulatory complex subunit 2): score 0.40; ORPHANET; 1 papers
- RSPH1 (radial spoke head component 1): score 0.40; ORPHANET; 1 papers
- ODAD1 (outer dynein arm docking complex subunit 1): score 0.40; ORPHANET; 2 papers
- ODAD3 (outer dynein arm docking complex subunit 3): score 0.40; ORPHANET; 1 papers
- MCIDAS (multiciliate differentiation and DNA synthesis associated cell cycle protein): score 0.40; ORPHANET; 1 papers
- DNAAF19 (dynein axonemal assembly factor 19): score 0.40; ORPHANET; 1 papers
- DNAH9 (dynein axonemal heavy chain 9): score 0.30; ORPHANET; 2 papers
- FOXJ1 (forkhead box J1): score 0.30; ORPHANET; 1 papers
- DRC4 (dynein regulatory complex subunit 4): score 0.30; ORPHANET; 1 papers
- RPGR (retinitis pigmentosa GTPase regulator): score 0.30; ORPHANET; 0 papers
- OFD1 (OFD1 centriole and centriolar satellite protein): score 0.30; ORPHANET; 0 papers
- STK36 (serine/threonine kinase 36): score 0.30; ORPHANET; 1 papers
- DNAAF5 (dynein axonemal assembly factor 5): score 0.30; ORPHANET; 1 papers
- SPEF2 (sperm flagellar and cilia associated 2): score 0.30; ORPHANET; 1 papers
- ODAD4 (outer dynein arm docking complex subunit 4): score 0.30; ORPHANET; 1 papers
- CFAP300 (cilia and flagella associated protein 300): score 0.30; ORPHANET; 2 papers
- LRRC56 (leucine rich repeat containing 56): score 0.30; ORPHANET; 1 papers
- DNAAF6 (dynein axonemal assembly factor 6): score 0.30; ORPHANET; 1 papers
- CFAP221 (cilia and flagella associated protein 221): score 0.30; ORPHANET; 1 papers
- GAS2L2 (growth arrest specific 2 like 2): score 0.30; ORPHANET; 1 papers
- DNAJB13 (DnaJ heat shock protein family (Hsp40) member B13): score 0.30; ORPHANET; 1 papers

UMLS: C4551906
